Disease: Hypoplastic feet
Species: Homo sapiens
Database: DisGeNET, all sources
UMLS: C1848673
Class: Finding

Score 0.1 to 0.3 (129):
- RERE (arginine-glutamic acid dipeptide repeats)
- BBS1 (Bardet-Biedl syndrome 1)
- BGN (biglycan)
- BMP2 (bone morphogenetic protein 2)
- BMPR1B (bone morphogenetic protein receptor type 1B)
- CAMK2G (calcium/calmodulin dependent protein kinase II gamma)
- CENPE (centromere protein E)
- COL2A1 (collagen type II alpha 1 chain)
- COL3A1 (collagen type III alpha 1 chain)
- COL11A1 (collagen type XI alpha 1 chain)
- COMP (cartilage oligomeric matrix protein)
- SLC26A2 (solute carrier family 26 member 2)
- DYRK1A (dual specificity tyrosine phosphorylation regulated kinase 1A)
- ENG (endoglin)
- FBN1 (fibrillin 1)
- GPC4 (glypican 4)
- FGD1 (FYVE, RhoGEF and PH domain containing 1)
- FGFR1 (fibroblast growth factor receptor 1)
- FGFR3 (fibroblast growth factor receptor 3)
- FGFR2 (fibroblast growth factor receptor 2)
- FMR1 (fragile X messenger ribonucleoprotein 1)
- GABRD (gamma-aminobutyric acid type A receptor subunit delta)
- GJA1 (gap junction protein alpha 1)
- GPC3 (glypican 3)
- HTT (huntingtin)
- IGF1R (insulin like growth factor 1 receptor)
- IGHMBP2 (immunoglobulin mu DNA binding protein 2)
- IHH (Indian hedgehog signaling molecule)
- INPPL1 (inositol polyphosphate phosphatase like 1)
- SNHG14 (small nucleolar RNA host gene 14)
- KCNJ2 (potassium inwardly rectifying channel subfamily J member 2)
- LIG4 (DNA ligase 4)
- LTBP3 (latent transforming growth factor beta binding protein 3)
- MECP2 (methyl-CpG binding protein 2)
- KMT2A (lysine methyltransferase 2A)
- NDN (necdin, MAGE family member)
- ROR2 (ROR family WNT receptor 2)
- PEX6 (peroxisomal biogenesis factor 6)
- MASP1 (MBL associated serine protease 1)
- PTH1R (parathyroid hormone 1 receptor)
- QARS1 (glutaminyl-tRNA synthetase 1)
- RAD21 (RAD21 cohesin complex component)
- SHOX (SHOX homeobox)
- SIM1 (SIM bHLH transcription factor 1)
- SKI (SKI proto-oncogene)
- SNRPN (small nuclear ribonucleoprotein polypeptide N)
- SON (SON DNA and RNA binding protein)
- CDKL5 (cyclin dependent kinase like 5)
- MAP3K7 (mitogen-activated protein kinase kinase kinase 7)
- TBCE (tubulin folding cofactor E)
- TRPS1 (transcriptional repressor GATA binding 1)
- UBE2A (ubiquitin conjugating enzyme E2 A)
- WNT7A (Wnt family member 7A)
- MKRN3 (makorin ring finger protein 3)
- GDF5 (growth differentiation factor 5)
- USP9X (ubiquitin specific peptidase 9 X-linked)
- KDM5C (lysine demethylase 5C)
- SMC1A (structural maintenance of chromosomes 1A)
- TRRAP (transformation/transcription domain associated protein)
- CUL4B (cullin 4B)
- PPM1D (protein phosphatase, Mg2+/Mn2+ dependent 1D)
- KCNAB2 (potassium voltage-gated channel subfamily A regulatory beta subunit 2)
- CDK13 (cyclin dependent kinase 13)
- HERC2 (HECT and RLD domain containing E3 ubiquitin protein ligase 2)
- SMC3 (structural maintenance of chromosomes 3)
- NOG (noggin)
- TRIP11 (thyroid hormone receptor interactor 11)
- COG1 (component of oligomeric golgi complex 1)
- RECQL4 (RecQ like helicase 4)
- PIGL (phosphatidylinositol glycan anchor biosynthesis class L)
- GABBR2 (gamma-aminobutyric acid type B receptor subunit 2)
- ADAMTSL2 (ADAMTS like 2)
- IFT140 (intraflagellar transport 140)
- HDAC4 (histone deacetylase 4)
- HDAC6 (histone deacetylase 6)
- HUWE1 (HECT, UBA and WWE domain containing E3 ubiquitin protein ligase 1)
- CERT1 (ceramide transporter 1)
- MKRN3-AS1 (MKRN3 antisense RNA 1)
- ZMPSTE24 (zinc metallopeptidase STE24)
- TUBB3 (tubulin beta 3 class III)
- CHSY1 (chondroitin sulfate synthase 1)
- SPART (spartin)
- MAPK8IP3 (mitogen-activated protein kinase 8 interacting protein 3)
- EXOC6B (exocyst complex component 6B)
- AGTPBP1 (ATP/GTP binding carboxypeptidase 1)
- PIGN (phosphatidylinositol glycan anchor biosynthesis class N)
- NPAP1 (nuclear pore associated protein 1)
- NIPBL (NIPBL cohesin loading factor)
- IFT172 (intraflagellar transport 172)
- ANKRD11 (ankyrin repeat domain 11)
- DYNC2LI1 (dynein cytoplasmic 2 light intermediate chain 1)
- MAGEL2 (MAGE family member L2)
- NSUN2 (NOP2/Sun RNA methyltransferase 2)
- BPNT2 (3'(2'), 5'-bisphosphate nucleotidase 2)
- DYNC2I1 (dynein 2 intermediate chain 1)
- SETD5 (SET domain containing 5)
- SLC35C1 (solute carrier family 35 member C1)
- NGLY1 (N-glycanase 1)
- MBD5 (methyl-CpG binding domain protein 5)
- HDAC8 (histone deacetylase 8)
- KLHL7 (kelch like family member 7)
- CCDC47 (coiled-coil domain containing 47)
- SHROOM4 (shroom family member 4)
- WDR35 (WD repeat domain 35)
- IFT80 (intraflagellar transport 80)
- WDR19 (WD repeat domain 19)
- PRDM16 (PR/SET domain 16)
- LMBR1 (limb development membrane protein 1)
- CCDC28B (coiled-coil domain containing 28B)
- ROGDI (rogdi atypical leucine zipper)
- DYNC2H1 (dynein cytoplasmic 2 heavy chain 1)
- TBL1XR1 (TBL1X/Y related 1)
- TTC21B (tetratricopeptide repeat domain 21B)
- FBXO11 (F-box protein 11)
- LAS1L (LAS1 like ribosome biogenesis factor)
- DYNC2I2 (dynein 2 intermediate chain 2)
- WDR81 (WD repeat domain 81)
- B3GALT6 (beta-1,3-galactosyltransferase 6)
- B3GLCT (beta 3-glucosyltransferase)
- PWAR1 (Prader Willi/Angelman region RNA 1)
- CCBE1 (collagen and calcium binding EGF domains 1)
- CEP120 (centrosomal protein 120)
- KCTD7 (potassium channel tetramerization domain containing 7)
- VPS13B (vacuolar protein sorting 13 homolog B)
- ASXL1 (ASXL transcriptional regulator 1)
- EBF3 (EBF transcription factor 3)
- SNORD115-1 (small nucleolar RNA, C/D box 115-1)
- PWRN1 (Prader-Willi region non-protein coding RNA 1)
- SNORD116-1 (small nucleolar RNA, C/D box 116-1)
